Organism: Homo sapiens
Source: Enrichr library BioPlex 2017
Set type: proteins that physically interact with the named protein or belong to its complex
Resource: http://bioplex.hms.harvard.edu/

Genes (18):
- ANAPC1 (anaphase promoting complex subunit 1)
- ANAPC16 (anaphase promoting complex subunit 16)
- ANAPC2 (anaphase promoting complex subunit 2)
- ANAPC4 (anaphase promoting complex subunit 4)
- ANAPC5 (anaphase promoting complex subunit 5)
- ANAPC7 (anaphase promoting complex subunit 7)
- ARID5B (AT-rich interaction domain 5B)
- CDC16 (cell division cycle 16)
- CDC23 (cell division cycle 23)
- CDC27 (cell division cycle 27)
- FZR1 (fizzy and cell division cycle 20 related 1)
- H2AX (H2A.X variant histone)
- H2BC1 (H2B clustered histone 1)
- HDAC1 (histone deacetylase 1)
- MIER1 (MIER1 transcriptional regulator)
- MIER2 (MIER family member 2)
- MIER3 (MIER family member 3)
- NEK2 (NIMA related kinase 2)

Gene list: C16orf87
